Set: negative regulation of actin nucleation
Species: Homo sapiens
Database: Harmonizome dataset GO Biological Process Annotations 2023
Description: Any process that stops, prevents, or reduces the frequency, rate or extent of actin nucleation, the initial step in the formation of an actin filament in which actin monomers combine to form a new filament. (Gene Ontology, GO_0051126)
Link: http://amigo.geneontology.org/amigo/term/GO_0051126
Set type: biological process
Association: gene-biological process associations from curated gene annotations
Measurement: association by literature curation

Genes (8):
- ARPIN (actin related protein 2/3 complex inhibitor)
- CORO1A (coronin 1A)
- CORO1B (coronin 1B)
- CTNNA2 (catenin alpha 2)
- DNAI3 (dynein axonemal intermediate chain 3)
- GMFB (glia maturation factor beta)
- GMFG (glia maturation factor gamma)
- PICK1 (protein interacting with PRKCA 1)
